Organism: Homo sapiens
Source: ChEA3 tissue library, colon
Content: genes co-expressed with the factor in samples of this tissue

Co-expressed genes (300):
OFD1, STK38, AHSA2P, PHYKPL, ANAPC4, DDX17, CFAP44, RAVER2, PLEKHH1, CH507-9B2.9, AMY2B, ARHGEF2, VIPR1, NEK3, WASH2P, ENPP7P11, FASTKD1, MTMR11, WASHC2C, GNRH1, ZDHHC7, ERCC5, TEP1, SLC17A4, ZNF266,
AVIL, RBM6, MROH3P, RBM5, ANO9, MSANTD2, CDHR1, RAPGEFL1, RP13-104F24.1, C2CD5, ZNF655, PAN2, RP13-104F24.3, DGKD, PWWP2A, SEPSECS, GBA2, ABR, CLK2, DMTF1, CRIPAK, ZNF33A, CPT1B, MAST2, PDE8A,
GOLGA2P5, REV1, CCDC146, SLC22A5, PILRB, CCDC93, SPIRE2, NFATC2IP, ANKRD13A, NPIPB5, SECISBP2, PPM1A, CRYGS, RP4-635E18.9, CHAD, GPBP1L1, MIA2, WASH6P, TRAK1, NR1I2, TPCN1, RSRP1, TTLL3, ABCC3, ABCA5,
WASHC2A, ULK3, ARGLU1, ALS2CL, GOLGA8N, ECHDC2, DGKA, CCDC17, FARP2, CAPN8, NADSYN1, PCGF3, PPP1R3E, ZXDC, UBR2, RCOR3, SOS2, INTS6L, SGK2, ZNF75D, GSTK1, CCT6A3P, ATP8A1, CSAD, SHROOM1,
PADI2, CYP4F12, ADCY6, DYNC1LI2, DNAH1, ENOSF1, PIWIL4, RNF103, ZDHHC23, TTC13, KDM4C, URGCP, SLC6A7, FAM156B, STRADB, TMEM168, MST1L, TMEM131, TIA1, MICAL1, ZNF514, HOXA5, ATG14, SLC35E2B, CGN,
ME3, DGCR8, PHKB, NT5C2, ORMDL1, RP11-488L18.4, DMAP1, PLCL2, RP11-231C14.4, ENGASE, UBE3B, USP54, POGZ, BAIAP2L2, ITFG2, SLC9A8, ACSS2, NHERF4, HOXB5, LUC7L, CHKB-CPT1B, PLEKHA6, SPG11, SEC31B, TARBP1,
CDRT4, COP1, MYO15B, KRCC1, MGLL, HSD17B3, ABCC5, MBOAT1, AKAP1, ARHGEF11, AKAP8, MICAL3, IGSF9, NPIPB15, FAM193B, MTMR10, ZNF440, TTC31, ABCD3, CASD1, LLGL2, FMO4, TSC1, GGNBP2, DCAF8,
RPS6KA1, RP11-2C24.9, LRRFIP2, TRPM4, MIER3, PPIP5K1, DAPK2, FAM120A, C19orf18, NPIPA7, ZRANB2, MROH7-TTC4, ZNF862, SMIM5, IST1, GALNT12, NAA40, MIGA2, SRSF4, MLXIP, D2HGDH, TAPT1, SP1, TMEM87A, SRSF5,
PLXNB1, WDR37, CCNL2, NPIPB4, MYO1D, TRIM52, ADGRA3, CTD-2583A14.11, EPHA10, EXOC3, DGKQ, TRPV1, MZF1, GOLGA1, ARHGEF10L, GNAQ, AP4B1, DYRK1A, BICRAL, TRPM6, SRRM2, CCDC14, DOP1B, DNM2, AP1G2,
MKNK1, UPK3BL1, FAM219B, FRYL, ZNF44, DHX32, NBPF11, CPT1A, CHPT1, TRIM66, ZNF33B, CLMN, IL17RB, CHKA, AC024937.6, NSUN5P1, HNF4A, EZH1, HEATR5B, SPACA4, LETMD1, VAV3, WASHC1, EPCAM, CRYBG1,
CALCOCO2, AFDN, SIPA1L2, RASA2, AC240274.1, NPIPA1, SACM1L, FNBP4, CKMT1A, APPL2, SLC35D1, PDCD4, MPPE1, HDHD3, ARHGAP42, ZNF211, AGAP6, KANSL3, CEP95, SUGP2, PPP1R21, AK1, NIPAL2, MYO7B, EEIG2,
ZFP62, SLC22A23, THOC1, ERBB2, ARHGAP44, NAPEPLD, HEPH, CDK5RAP3, FO538757.1, FAR1, ANKDD1B, DTX4, CH17-5A7.1, SATB2, ARHGAP27, PHKG2, SIRAL2, EPB41L4B, RALGPS1, WASH7P, OSBPL11, PAG1, RP11-419C5.2, SH3BGRL2, PLCE1

Transcription factor: ZNF700 (zinc finger protein 700)
